Relations of Homo sapiens TUBB3 in curated interaction databases, through Pathway Commons

TUBB3 interacts with ABCC2 (BioGRID) [PMID 21059598]; ABI2 (HPRD) [PMID 16169070]; ACAT2 (BioGRID) [PMID 22863883]; ACE2 (BioGRID) [PMID 36584595]; ACLY (BioGRID) [PMID 27664236]; ACO2 (BioGRID) [PMID 27684187]; ADAMTS4 (IntAct/BioGRID) [PMID 28514442, 33961781]; ADD1 (IntAct) [PMID 27291054]; ADSS2 (BioGRID) [PMID 27684187]; AGR2 (BioGRID) [PMID 30575818]; AIFM1 (IntAct/BioGRID) [PMID 27291054, 28514442, 33961781]; AIMP2 (BioGRID) [PMID 35546148]; ALKBH3 (BioGRID) [PMID 25944111]; AMBRA1 (BioGRID) [PMID 25499913, 30166453]; ANG (IntAct) [PMID 28777577]; ANTXR1 (BioGRID) [PMID 26186194]; ANXA7 (IntAct/BioGRID) [PMID 21900206]; AOPEP (IntAct/BioGRID) [PMID 28514442]; AP2M1 (BioGRID) [PMID 19380743]; APLNR (IntAct/BioGRID) [PMID 28514442]; APPL1 (BioGRID) [PMID 26583432]; AQP3 (BioGRID) [PMID 33961781]; ARHGEF7 (BioGRID/HPRD) [PMID 16169070]; ARRB2 (IntAct/BioGRID) [PMID 17620599]; ART4 (BioGRID) [PMID 33961781].
TUBB3 interacts with ASB17 (BioGRID) [PMID 24337577]; ASB18 (BioGRID) [PMID 24337577]; ASB4 (BioGRID) [PMID 24337577]; ASB8 (BioGRID) [PMID 24337577]; ATXN3 (BioGRID) [PMID 28180282]; AVIL (IntAct/BioGRID) [PMID 28514442]; B4GALT2 (BioGRID) [PMID 33961781]; BAG1 (BioGRID) [PMID 34428256]; BAG2 (IntAct) [PMID 27291054]; BAG5 (IntAct) [PMID 27291054]; BAG6 (IntAct/BioGRID) [PMID 26496610, 27291054]; BAGE2 (BioGRID) [PMID 33961781]; BAP1 (BioGRID) [PMID 35446349]; BMI1 (IntAct) [PMID 34316702]; BMPR1A (BioGRID) [PMID 27684187]; BPNT1 (IntAct/BioGRID) [PMID 28514442]; BPTF (BioGRID) [PMID 35831314]; BRCA1 (BioGRID) [PMID 26831064]; BRD4 (BioGRID) [PMID 30554943]; BSG (BioGRID) [PMID 33961781]; BST1 (BioGRID) [PMID 33961781]; C1QA (BioGRID) [PMID 33961781]; C1orf115 (BioGRID) [PMID 33961781]; C9orf78 (BioGRID) [PMID 35241646]; CA5A (BioGRID) [PMID 26490262].
TUBB3 interacts with CAD (IntAct) [PMID 27291054]; CAMKMT (BioGRID) [PMID 23349634]; CAMSAP3 (HPRD) [PMID 16169070]; CAPS (BioGRID) [PMID 33961781]; CAPSL (BioGRID) [PMID 33961781]; CAPZA1 (IntAct/BioGRID) [PMID 22863883, 27291054]; CAPZB (IntAct/BioGRID) [PMID 22863883, 27291054]; CASK (IntAct) [PMID 27291054]; CBL (BioGRID) [PMID 36470425]; CCAR2 (IntAct/BioGRID) [PMID 26186194, 28514442, 33961781]; CCDC8 (BioGRID) [PMID 31343991]; CCL18 (BioGRID) [PMID 33961781]; CCL22 (IntAct/BioGRID) [PMID 28514442, 33961781]; CCNF (BioGRID) [PMID 36114006]; CCP110 (IntAct) [PMID 27291054]; CCT2 (IntAct) [PMID 27291054]; CCT3 (IntAct) [PMID 27291054]; CCT4 (IntAct) [PMID 27291054]; CCT5 (IntAct) [PMID 27291054]; CCT6A (IntAct) [PMID 27291054]; CCT7 (IntAct/BioGRID) [PMID 27291054, 33961781]; CCT8 (IntAct/BioGRID) [PMID 27291054, 33961781]; CD160 (BioGRID) [PMID 33961781]; CD3D (BioGRID) [PMID 33961781]; CD79A (IntAct/BioGRID) [PMID 28514442].
TUBB3 interacts with CD79B (IntAct/BioGRID) [PMID 28514442]; CD80 (BioGRID) [PMID 33961781]; CD81 (BioGRID) [PMID 23463506]; CDC42 (BioGRID) [PMID 31478661]; CDC73 (IntAct) [PMID 27291054]; CDH13 (IntAct/BioGRID) [PMID 28514442, 33961781]; CDHR4 (BioGRID) [PMID 33961781]; CDK13 (BioGRID) [PMID 26186194]; CDK20 (BioGRID) [PMID 33961781]; CDK9 (BioGRID) [PMID 26209609, 27684187]; CDKN1A (IntAct/BioGRID) [PMID 21900206]; CENPJ (IntAct/BioGRID) [PMID 27291054, 28514442, 33961781]; CEP135 (IntAct) [PMID 35709258]; CEP170 (IntAct) [PMID 27291054]; CEP170B (IntAct) [PMID 27291054]; CEP250 (BioGRID) [PMID 23443559]; CEP290 (IntAct) [PMID 27291054]; CEP85L (IntAct) [PMID 27291054]; CEP97 (IntAct) [PMID 27291054]; CFB (BioGRID) [PMID 33961781]; CFTR (IntAct/BioGRID) [PMID 26618866, 36012204]; CHERP (BioGRID) [PMID 35831314]; CHMP4C (BioGRID) [PMID 31586073]; CHRM3 (IntAct/BioGRID) [PMID 28514442]; CHRM4 (IntAct/BioGRID) [PMID 28514442, 33961781].
TUBB3 interacts with CIAO2A (BioGRID) [PMID 33961781]; CKAP5 (IntAct) [PMID 27291054]; CLASP1 (IntAct) [PMID 27291054]; CLASP2 (IntAct) [PMID 27291054]; CLEC16A (BioGRID) [PMID 36538041]; CLEC4C (BioGRID) [PMID 33961781]; CLEC4E (IntAct/BioGRID) [PMID 28514442, 33961781]; CLIP1 (IntAct/DIP) [PMID 17563362]; CLIP2 (IntAct) [PMID 27291054]; CNOT1 (BioGRID) [PMID 29395067]; COIL (BioGRID) [PMID 34079125]; COPE (BioGRID) [PMID 27684187]; COPS3 (BioGRID) [PMID 35831314]; COPS4 (BioGRID) [PMID 35831314]; COPS5 (BioGRID) [PMID 35831314]; CRK (BioGRID) [PMID 19380743]; CSNK1A1 (IntAct) [PMID 27291054]; CST11 (BioGRID) [PMID 33961781]; CST8 (BioGRID) [PMID 33961781]; CSTL1 (BioGRID) [PMID 33961781]; CTBP1 (IntAct) [PMID 31041561]; CTNNA1 (IntAct) [PMID 27291054]; CTNND1 (IntAct) [PMID 27291054]; CUL1 (IntAct) [PMID 21145461, 27291054]; CUL3 (IntAct/BioGRID) [PMID 21145461].
TUBB3 interacts with CUL5 (IntAct) [PMID 21145461]; CUL9 (BioGRID) [PMID 31343991]; CYLD (BioGRID) [PMID 27591049]; DCAF7 (IntAct) [PMID 27291054]; DCTN1 (BioGRID) [PMID 34079125]; DDB1 (IntAct) [PMID 27291054]; DDX39A (IntAct/BioGRID) [PMID 28514442, 32393512]; DDX39B (BioGRID/HPRD) [PMID 16169070]; DEF8 (IntAct/BioGRID) [PMID 28514442]; DHX9 (IntAct) [PMID 27291054]; DISC1 (IntAct) [PMID 31413325]; DKKL1 (IntAct/BioGRID) [PMID 28514442]; DLG1 (IntAct) [PMID 27291054]; DLGAP5 (IntAct/BioGRID) [PMID 28514442, 33961781]; DNAJA1 (IntAct) [PMID 27291054]; DNAJA2 (IntAct/BioGRID) [PMID 27291054, 33961781]; DNAJA3 (IntAct) [PMID 27291054]; DNAJB1 (IntAct) [PMID 27291054]; DNAJB11 (IntAct) [PMID 27291054]; DNAJB4 (IntAct) [PMID 27291054]; DNAJB6 (IntAct) [PMID 27291054]; DNAJC16 (IntAct) [PMID 27291054]; DNAJC7 (IntAct) [PMID 27291054]; DNAL4 (BioGRID) [PMID 33961781]; DNASE2B (IntAct/BioGRID) [PMID 28514442].
TUBB3 interacts with DOCK5 (IntAct/BioGRID) [PMID 28514442, 33961781]; DSG2 (IntAct) [PMID 27291054]; DSP (IntAct) [PMID 27291054]; DTNA (BioGRID) [PMID 20111909]; DUX4 (IntAct/BioGRID) [PMID 26816005]; DYNC1I1 (BioGRID) [PMID 18784752]; EDN3 (BioGRID) [PMID 33961781]; EEF1AKMT3 (BioGRID) [PMID 23349634]; EEF1D (IntAct/BioGRID) [PMID 28514442]; EEF1G (BioGRID/HPRD) [PMID 16169070]; EEF2 (IntAct) [PMID 27291054]; EFNA2 (BioGRID) [PMID 33961781]; EFNB3 (IntAct/BioGRID) [PMID 28514442, 33961781]; EGFR (BioGRID) [PMID 23956138]; EGLN3 (BioGRID) [PMID 26972000]; EIF3F (IntAct/BioGRID) [PMID 26186194, 28514442]; ELAVL1 (IntAct/BioGRID) [PMID 19322201, 27291054]; ELP1 (IntAct) [PMID 27291054]; EMD (IntAct/BioGRID) [PMID 23443559, 27291054]; EML1 (IntAct/BioGRID) [PMID 24706829, 25740311, 28514442, 33961781]; EML2 (IntAct/BioGRID) [PMID 28514442, 33961781]; EML4 (IntAct/BioGRID) [PMID 28514442, 33961781]; EML6 (IntAct/BioGRID) [PMID 28514442, 33961781]; ENPP7 (IntAct/BioGRID) [PMID 28514442, 33961781]; EPB41L2 (IntAct/BioGRID) [PMID 27291054, 35831314].
TUBB3 interacts with EPB41L3 (IntAct) [PMID 27291054]; ESR1 (IntAct) [PMID 25604459]; ESR2 (IntAct) [PMID 25604459]; EZH2 (BioGRID) [PMID 36517590]; F9 (IntAct/BioGRID) [PMID 28514442]; FAF2 (BioGRID) [PMID 26389662]; FAM174A (IntAct/BioGRID) [PMID 28514442, 33961781]; FAM83D (IntAct) [PMID 27291054]; FAM86B2 (BioGRID) [PMID 23349634]; FANCD2 (BioGRID) [PMID 31180492]; FAS (IntAct/BioGRID) [PMID 26186194, 28514442, 33961781]; FASN (IntAct) [PMID 27291054]; FBXO25 (BioGRID) [PMID 20473970]; FBXO32 (BioGRID) [PMID 33462405]; FBXO6 (BioGRID) [PMID 22268729, 32409323]; FBXW5 (BioGRID) [PMID 33961781]; FCGR3B (IntAct/BioGRID) [PMID 26186194, 28514442, 33961781]; FCN3 (BioGRID) [PMID 33961781]; FGF11 (BioGRID) [PMID 33961781]; FKBP5 (BioGRID) [PMID 35244772]; FLNA (IntAct) [PMID 27291054]; FLNB (IntAct) [PMID 27291054]; FLNC (IntAct) [PMID 27291054]; FMR1 (BioGRID) [PMID 29395067]; FOCAD (BioGRID) [PMID 31473790].
TUBB3 interacts with FXR2 (BioGRID) [PMID 29395067]; G3BP1 (BioGRID) [PMID 26777405]; GABARAP (BioGRID/HPRD) [PMID 16169070]; GABRA1 (BioGRID) [PMID 36030824]; GAN (BioGRID) [PMID 26460568]; GATD1 (IntAct/BioGRID) [PMID 28514442]; GBA1 (BioGRID) [PMID 34644545]; GCC2 (IntAct) [PMID 27291054]; GDF9 (IntAct/BioGRID) [PMID 28514442]; GLI1 (BioGRID) [PMID 31462707]; GLMP (IntAct/BioGRID) [PMID 28514442, 33961781]; GML (IntAct/BioGRID) [PMID 28514442, 33961781]; GNAI1 (IntAct) [PMID 27291054]; GNAI3 (IntAct) [PMID 27291054]; GPR12 (BioGRID) [PMID 33961781]; GPR55 (BioGRID) [PMID 33961781]; GRB2 (IntAct) [PMID 12577067]; GZMH (BioGRID) [PMID 33961781]; GZMK (BioGRID) [PMID 19059912]; HAUS2 (BioGRID) [PMID 23443559]; HAX1 (IntAct) [PMID 27291054]; HCST (BioGRID) [PMID 33961781]; HDAC1 (IntAct/BioGRID) [PMID 31980649]; HDAC4 (BioGRID) [PMID 27684187]; HDAC6 (BioGRID) [PMID 23703321].
TUBB3 interacts with HERC2 (IntAct/BioGRID) [PMID 25476789, 29426014]; HEXD (BioGRID/HPRD) [PMID 16169070]; HEXIM1 (BioGRID) [PMID 29845934]; HEY1 (BioGRID) [PMID 27129302]; HJURP (BioGRID) [PMID 33961781]; HK1 (IntAct) [PMID 27291054]; HLTF (IntAct) [PMID 27291054]; HMMR (IntAct) [PMID 27291054]; HNF4A (BIND) [PMID 14988562]; HNRNPA1 (IntAct) [PMID 27291054]; HNRNPA2B1 (IntAct) [PMID 27291054]; HNRNPA3 (IntAct) [PMID 27291054]; HNRNPAB (IntAct) [PMID 27291054]; HNRNPC (IntAct/BioGRID) [PMID 27291054, 35831314]; HNRNPD (IntAct/BioGRID) [PMID 26496610]; HNRNPH1 (IntAct) [PMID 27291054]; HNRNPL (IntAct) [PMID 27291054]; HNRNPU (IntAct) [PMID 27291054]; HRAS (BioGRID) [PMID 30442766]; HS3ST2 (IntAct/BioGRID) [PMID 28514442]; HSP90AA1 (IntAct) [PMID 27291054]; HSP90AB1 (IntAct) [PMID 27291054]; HSPA1L (IntAct) [PMID 27291054]; HSPA2 (IntAct) [PMID 27291054]; HSPA5 (BioGRID) [PMID 36042349].
TUBB3 interacts with HSPA6 (IntAct) [PMID 27291054]; HSPA8 (BioGRID) [PMID 25864199]; HSPA9 (IntAct) [PMID 27291054]; HSPB1 (IntAct) [PMID 27291054]; HSPBP1 (IntAct) [PMID 27291054]; HSPD1 (IntAct) [PMID 27291054]; HSPH1 (IntAct) [PMID 27291054]; ICAM1 (BioGRID) [PMID 33961781]; IFITM3 (BioGRID) [PMID 34709727]; IGF2BP3 (BioGRID) [PMID 35031058]; IGHM (BioGRID) [PMID 33961781]; IL12RB1 (IntAct/BioGRID) [PMID 26186194, 28514442, 33961781]; INPPL1 (BioGRID) [PMID 19380743]; INSL5 (IntAct/BioGRID) [PMID 28514442, 33961781]; INSM1 (BioGRID/HPRD) [PMID 16169070]; INSRR (BioGRID) [PMID 35384245]; INSYN2A (IntAct/BioGRID) [PMID 28514442, 33961781]; IQCB1 (IntAct/BioGRID) [PMID 21565611]; IQCF1 (IntAct/BioGRID) [PMID 28514442]; IRF7 (IntAct/BioGRID) [PMID 30833792]; IRS4 (IntAct) [PMID 27291054]; ISG15 (BioGRID) [PMID 33024031]; ISLR (IntAct/BioGRID) [PMID 26186194, 28514442]; ITGA5 (HPRD) [PMID 11877390]; ITGAV (HPRD) [PMID 11877390].
TUBB3 interacts with ITGB3 (HPRD) [PMID 11877390]; ITLN1 (BioGRID) [PMID 33961781]; JUN (IntAct) [PMID 25609649]; JUP (IntAct) [PMID 27291054]; KATNA1 (IntAct) [PMID 26929214]; KATNAL1 (IntAct) [PMID 26929214]; KATNAL2 (IntAct) [PMID 26929214]; KATNB1 (IntAct) [PMID 26929214]; KCTD9 (BioGRID) [PMID 36055981]; KHDRBS1 (BioGRID/HPRD) [PMID 16169070]; KIF14 (IntAct) [PMID 27291054]; KIF2A (IntAct) [PMID 27291054]; KIF4A (IntAct) [PMID 27291054]; KIR2DS3 (BioGRID) [PMID 33961781]; KLK11 (IntAct/BioGRID) [PMID 26186194, 28514442, 33961781]; KLK5 (IntAct/BioGRID) [PMID 26186194, 28514442, 33961781]; KLK6 (IntAct/BioGRID) [PMID 28514442]; KLRC1 (BioGRID) [PMID 33961781]; KPNB1 (IntAct) [PMID 27291054]; KRAS (BioGRID) [PMID 30442766]; KRT17 (IntAct) [PMID 27291054]; LAMP3 (IntAct/BioGRID) [PMID 28514442, 33961781]; LAPTM4A (BioGRID/HPRD) [PMID 16169070]; LARP7 (BioGRID) [PMID 29845934]; LARS1 (BioGRID) [PMID 27684187].
TUBB3 interacts with LDHA (IntAct) [PMID 27291054]; LDHB (IntAct) [PMID 27291054]; LGALS7 (IntAct/BioGRID) [PMID 28514442]; LGALS7B (IntAct/BioGRID) [PMID 28514442]; LIG1 (HPRD) [PMID 16169070]; LIN28A (IntAct) [PMID 34816099]; LIN37 (BioGRID) [PMID 17671431]; LIN7C (IntAct) [PMID 27291054]; LINC01554 (BioGRID) [PMID 30809309]; LLCFC1 (BioGRID) [PMID 33961781]; LMAN1 (BioGRID) [PMID 22337587]; LPAR4 (BioGRID) [PMID 33961781]; LRP1 (IntAct/BioGRID) [PMID 28514442, 33961781]; LRRC25 (BioGRID) [PMID 33961781]; LRRK2 (IntAct) [PMID 24275654]; LY6G5B (BioGRID) [PMID 33961781]; LY86 (BioGRID) [PMID 33961781]; LYN (IntAct) [PMID 27291054]; LYPD1 (BioGRID) [PMID 33961781]; MADD (BioGRID) [PMID 33961781]; MAGED1 (IntAct) [PMID 27291054]; MAGT1 (BioGRID) [PMID 33961781]; MAIP1 (IntAct) [PMID 27291054]; MAP1B (BioGRID) [PMID 35777956]; MAP2 (BioGRID) [PMID 7591286].
TUBB3 interacts with MAP2K2 (BioGRID) [PMID 33961781]; MAP2K3 (BioGRID) [PMID 27684187]; MAP3K3 (IntAct) [PMID 14743216]; MAP7 (IntAct) [PMID 27291054]; MAP7D1 (IntAct) [PMID 27291054]; MAP7D3 (IntAct/BioGRID) [PMID 24614595, 27291054]; MAPK8IP1 (IntAct/BioGRID) [PMID 28514442]; MAPT (IntAct/BioGRID) [PMID 24251416, 24905733, 26269332, 27070645, 35063084]; MATR3 (IntAct) [PMID 27291054]; MAU2 (BioGRID) [PMID 31010829]; MCM2 (BioGRID) [PMID 25963833]; MCM5 (BioGRID) [PMID 25963833]; MDN1 (BioGRID) [PMID 22939629]; MEPCE (BioGRID) [PMID 29845934]; METTL22 (BioGRID) [PMID 23349634]; METTL23 (BioGRID) [PMID 23349634]; MFAP5 (BioGRID) [PMID 33961781]; MGARP (BioGRID) [PMID 33961781]; MOGS (IntAct) [PMID 27291054]; MOSPD2 (IntAct) [PMID 29858488]; MRPL28 (BioGRID/HPRD) [PMID 16169070]; MSN (BioGRID) [PMID 22863883]; MTCL1 (BioGRID) [PMID 23902687]; MTDH (BioGRID) [PMID 22199357]; MUC20 (IntAct/BioGRID) [PMID 28514442, 33961781].
TUBB3 interacts with MYC (IntAct/BioGRID) [PMID 21150319, 29467282]; MYCN (BioGRID) [PMID 35013218]; MYO1B (IntAct) [PMID 27291054]; MYO1C (IntAct) [PMID 27291054]; MYO1D (IntAct) [PMID 27291054]; NAAA (BioGRID) [PMID 33961781]; NACA (IntAct) [PMID 27291054]; NEK4 (IntAct/BioGRID) [PMID 25798074]; NFKB1 (IntAct) [PMID 25609649]; NFXL1 (BioGRID) [PMID 33961781]; NIPBL (BioGRID) [PMID 31010829]; NME2 (IntAct) [PMID 27291054]; NPAS1 (IntAct/BioGRID) [PMID 28514442, 33961781]; NPM1 (IntAct/BioGRID) [PMID 23402259, 27291054]; NPRL2 (BioGRID) [PMID 27684187]; NPTN (BioGRID) [PMID 33961781]; NRAS (BioGRID) [PMID 30442766]; NRG1 (IntAct/BioGRID) [PMID 28514442]; NTRK1 (BioGRID) [PMID 25921289]; NUPR1 (BioGRID) [PMID 32780723]; OGT (BioGRID) [PMID 32994395]; ORAI1 (BioGRID) [PMID 33961781]; ORC4 (IntAct) [PMID 27291054]; OSTM1 (BioGRID) [PMID 33961781]; OTUD4 (BioGRID) [PMID 29395067].
TUBB3 interacts with P2RX2 (IntAct/BioGRID) [PMID 28514442, 33961781]; P2RY10 (BioGRID) [PMID 33961781]; PABPC1 (IntAct) [PMID 27291054]; PAPSS1 (BioGRID) [PMID 22863883]; PCDH20 (IntAct/BioGRID) [PMID 28514442]; PCDH7 (BioGRID) [PMID 36762613]; PEX14 (IntAct/BioGRID) [PMID 21525035]; PFDN2 (IntAct) [PMID 27291054]; PFDN5 (IntAct) [PMID 27291054]; PHB1 (BioGRID) [PMID 27025967]; PHIP (BioGRID) [PMID 16169070]; PI4KA (IntAct) [PMID 27291054]; PIWIL1 (BioGRID) [PMID 26317901]; PKN3 (IntAct) [PMID 27291054]; PLA2G10 (IntAct/BioGRID) [PMID 28514442]; PLAUR (IntAct/BioGRID) [PMID 26186194, 28514442, 33961781]; PLEC (IntAct) [PMID 27291054]; PLEKHA4 (BioGRID) [PMID 31091453]; PLK1 (BioGRID) [PMID 10191277]; PML (BioGRID) [PMID 17239008]; POLR2E (BioGRID) [PMID 35831314]; POTEE (IntAct) [PMID 27291054]; POTEF (IntAct/BioGRID) [PMID 27291054, 33961781]; POU5F1 (BioGRID) [PMID 26687479]; PPARD (IntAct/BioGRID) [PMID 28514442].
TUBB3 interacts with PPP1CA (IntAct) [PMID 27291054]; PPP1CB (IntAct) [PMID 27291054]; PPT1 (BioGRID) [PMID 26217791]; PQBP1 (HPRD) [PMID 16169070]; PRDM7 (HPRD) [PMID 16169070]; PRDX1 (IntAct) [PMID 27291054]; PRG2 (BioGRID) [PMID 26186194, 33961781]; PRG3 (IntAct/BioGRID) [PMID 28514442, 33961781]; PRKCSH (IntAct/BioGRID) [PMID 26186194, 28514442]; PRKCZ (BioGRID) [PMID 29491746]; PRKN (BioGRID) [PMID 35256949]; PROZ (IntAct/BioGRID) [PMID 28514442]; PRSS2 (IntAct/BioGRID) [PMID 28514442]; PRSS42P (BioGRID) [PMID 33961781]; PRSS50 (IntAct/BioGRID) [PMID 28514442]; PTEN (BioGRID) [PMID 21532586]; PTH2R (BioGRID) [PMID 33961781]; PTPN13 (IntAct) [PMID 27291054]; RABL6 (BioGRID) [PMID 35831314]; RAC1 (IntAct/BioGRID) [PMID 31980649]; RAE1 (BioGRID) [PMID 29293652]; RAF1 (IntAct/BioGRID) [PMID 31980649]; RAMP3 (BioGRID) [PMID 33961781]; RARA (BioGRID) [PMID 23402259]; RARS1 (BioGRID) [PMID 22863883].
TUBB3 interacts with RBM39 (BioGRID) [PMID 28302793]; RBMX (IntAct) [PMID 27291054]; RCC1 (IntAct/BioGRID) [PMID 21900206]; RECQL4 (BioGRID) [PMID 29229926]; RILPL2 (BioGRID) [PMID 16169070]; RIPK4 (IntAct/BioGRID) [PMID 26972000]; RLN1 (BioGRID) [PMID 33961781]; RNF113A (BioGRID) [PMID 35819319]; RNF19B (IntAct/BioGRID) [PMID 28514442, 33961781]; ROBO1 (BioGRID/HPRD) [PMID 16169070]; RPL28 (IntAct/BioGRID) [PMID 28514442]; RPN2 (BioGRID) [PMID 36168628]; RPS14P3 (BioGRID) [PMID 33961781]; RPS19 (BioGRID) [PMID 35831314]; RPS24 (BioGRID) [PMID 33961781]; RPS27 (IntAct/BioGRID) [PMID 28514442, 33961781]; RPS3 (IntAct) [PMID 27291054]; RPS6KA1 (BioGRID) [PMID 31678930]; RPS6KA2 (BioGRID) [PMID 31678930]; RPS6KB2 (BioGRID) [PMID 25324306]; RSPH1 (IntAct) [PMID 35914814]; RUVBL1 (IntAct) [PMID 27291054]; RUVBL2 (IntAct) [PMID 27291054]; RYBP (IntAct) [PMID 34316702]; SALL2 (IntAct/BioGRID) [PMID 28514442, 33961781].
TUBB3 interacts with SCGB2A2 (BioGRID) [PMID 33961781]; SCGN (BioGRID) [PMID 21528130]; SCN2B (IntAct/BioGRID) [PMID 26186194, 28514442, 33961781]; SCRIB (IntAct) [PMID 27291054]; SEL1L3 (BioGRID) [PMID 16169070]; SF3B3 (IntAct) [PMID 27291054]; SHC1 (BioGRID) [PMID 19380743]; SHOC2 (IntAct/BioGRID) [PMID 31980649]; SIAE (BioGRID) [PMID 33961781]; SIMC1 (IntAct) [PMID 27291054]; SIRT6 (IntAct/BioGRID) [PMID 28514442]; SKP2 (IntAct/BioGRID) [PMID 28514442]; SLAIN1 (IntAct) [PMID 27291054]; SLAIN2 (IntAct) [PMID 27291054]; SLAMF1 (IntAct/BioGRID) [PMID 28514442]; SLC16A11 (IntAct) [PMID 28666119]; SLC22A4 (BioGRID) [PMID 33961781]; SLC25A1 (BioGRID) [PMID 27684187]; SLC25A5 (IntAct) [PMID 27291054]; SLC5A5 (IntAct/BioGRID) [PMID 28514442]; SLCO1B1 (IntAct/BioGRID) [PMID 28514442]; SLFN11 (BioGRID) [PMID 33863777]; SMARCA4 (BioGRID) [PMID 35831314]; SMARCA5 (BioGRID) [PMID 35831314]; SMC2 (IntAct) [PMID 27291054].
TUBB3 interacts with SMC4 (IntAct) [PMID 27291054]; SMN1 (IntAct/BioGRID) [PMID 21900206]; SMN2 (IntAct/BioGRID) [PMID 21900206]; SNAI1 (BioGRID) [PMID 29331416]; SNPH (BioGRID) [PMID 29898993]; SNRNP70 (BioGRID) [PMID 29802200]; SNW1 (IntAct/BioGRID) [PMID 20467437]; SNX21 (IntAct/BioGRID) [PMID 28514442]; SOX2 (IntAct/BioGRID) [PMID 23667531]; SP1 (BioGRID) [PMID 22266860]; SPACA1 (IntAct/BioGRID) [PMID 26186194, 28514442, 33961781]; SPCS3 (BioGRID) [PMID 33961781]; SPDL1 (BioGRID) [PMID 30258100]; SPRTN (BioGRID) [PMID 33567341]; SPTBN2 (IntAct) [PMID 27291054]; SPTSSA (BioGRID/HPRD) [PMID 16169070]; SRSF1 (IntAct) [PMID 27291054]; SSR2 (BioGRID) [PMID 33961781]; ST8SIA4 (IntAct/BioGRID) [PMID 28514442, 33961781]; STAG1 (BioGRID) [PMID 31010829]; STAU1 (IntAct/BioGRID) [PMID 15303970]; STIP1 (IntAct) [PMID 27291054]; STK16 (IntAct/BioGRID) [PMID 28514442, 33961781]; STK26 (BioGRID) [PMID 22863883]; STMN1 (BioGRID) [PMID 26317901].
TUBB3 interacts with STRAP (IntAct) [PMID 27291054]; STUB1 (IntAct) [PMID 27291054]; SUSD4 (IntAct/BioGRID) [PMID 28514442]; SYNCRIP (IntAct/BioGRID) [PMID 26496610]; TACC1 (IntAct) [PMID 27291054]; TACC2 (IntAct) [PMID 27291054]; TACC3 (IntAct) [PMID 27291054]; TACSTD2 (BioGRID) [PMID 33961781]; TAF5L (IntAct/BioGRID) [PMID 28514442]; TCP1 (IntAct/BioGRID) [PMID 27291054, 33961781]; TCP11L1 (IntAct/BioGRID) [PMID 27291054, 28514442, 33961781]; TCP11L2 (IntAct) [PMID 27291054]; TERF1 (IntAct/BioGRID) [PMID 21044950]; TES (BioGRID) [PMID 28378594]; TF (BioGRID/HPRD) [PMID 16169070]; TFCP2 (BioGRID) [PMID 31501420]; THBS3 (IntAct/BioGRID) [PMID 26186194, 28514442]; TIMM50 (IntAct) [PMID 27291054]; TIPARP (BioGRID) [PMID 35439318]; TJP1 (IntAct) [PMID 27291054]; TK1 (IntAct/BioGRID) [PMID 21900206]; TMCO3 (IntAct/BioGRID) [PMID 28514442]; TMEM108 (IntAct/BioGRID) [PMID 28514442, 33961781]; TMEM25 (IntAct/BioGRID) [PMID 28514442, 33961781]; TMEM9 (BioGRID) [PMID 33961781].
TUBB3 interacts with TMPRSS5 (BioGRID) [PMID 33961781]; TNIP2 (BioGRID) [PMID 27609421]; TNPO1 (BioGRID) [PMID 26344197]; TOMM22 (IntAct/BioGRID) [PMID 28514442]; TOR1AIP2 (IntAct/BioGRID) [PMID 28514442, 33961781]; TP53 (IntAct) [PMID 22653443]; TPM3 (IntAct) [PMID 27291054]; TPSB2 (IntAct/BioGRID) [PMID 28514442, 33961781]; TPTE (IntAct/BioGRID) [PMID 21988832]; TRAC (IntAct/BioGRID) [PMID 28514442]; TRIM14 (BioGRID) [PMID 29053956]; TRIM25 (BioGRID) [PMID 29117863]; TRIM28 (IntAct/BioGRID) [PMID 27291054, 29955894]; TRIM31 (BioGRID) [PMID 34650049]; TRIM32 (IntAct) [PMID 27291054]; TRIM37 (BioGRID) [PMID 33194618]; TRIM6 (BioGRID) [PMID 31992359]; TRIM67 (BioGRID) [PMID 36215168]; TRPC4AP (IntAct) [PMID 27291054]; TRPV3 (IntAct) [PMID 27291054]; TSHB (IntAct/BioGRID) [PMID 28514442, 33961781]; TSPYL6 (IntAct/BioGRID) [PMID 28514442, 33961781]; TTC5 (IntAct/BioGRID) [PMID 28514442, 33961781]; TUBA1A (IntAct/BioGRID) [PMID 22939629, 27291054, 28514442, 29568061, 33961781]; TUBA1B (IntAct/BioGRID) [PMID 22939629, 24021646, 26317901, 35271311].
TUBB3 interacts with TUBA1C (IntAct/BioGRID) [PMID 22939629, 26496610, 33961781, 35831314]; TUBA4A (IntAct/BioGRID) [PMID 22939629, 26344197, 28514442, 33961781]; TUBB (IntAct/BioGRID) [PMID 28514442, 33961781, 35831314]; TUBB1 (IntAct/BioGRID) [PMID 28514442, 33961781]; TUBB2A (IntAct/BioGRID) [PMID 28514442, 33961781]; TUBB2B (IntAct/BioGRID) [PMID 26186194, 28514442, 33961781]; TUBB4A (BioGRID) [PMID 33961781]; TUBB4B (BioGRID) [PMID 33961781]; TULP2 (BioGRID) [PMID 33961781]; TXNDC9 (IntAct) [PMID 27291054]; TXNIP (BioGRID) [PMID 31669268]; UNC5C (IntAct) [PMID 28483977]; UPF1 (IntAct) [PMID 27291054]; USP11 (BioGRID) [PMID 29293652, 33567341]; USP14 (BioGRID) [PMID 30425250]; USP18 (BioGRID) [PMID 29285303]; VAV1 (IntAct/BioGRID) [PMID 31980649]; VBP1 (IntAct) [PMID 27291054]; VCL (BioGRID) [PMID 22863883]; VCP (IntAct/BioGRID) [PMID 26344197, 27291054, 35562734]; VCPKMT (BioGRID) [PMID 23349634]; VDAC2 (IntAct) [PMID 27291054]; VEGFD (BioGRID) [PMID 33961781]; VIRMA (BioGRID) [PMID 29507755]; VSIG1 (IntAct/BioGRID) [PMID 28514442].
TUBB3 interacts with WDR5 (BioGRID) [PMID 33022573]; WDR6 (IntAct) [PMID 27291054]; WDR77 (BioGRID) [PMID 28977470]; WDR82 (IntAct) [PMID 27291054]; WEE2-AS1 (BioGRID) [PMID 36168628]; WFDC11 (BioGRID) [PMID 33961781]; WNT16 (IntAct/BioGRID) [PMID 28514442]; WNT7A (IntAct/BioGRID) [PMID 28514442, 33961781]; WWP2 (BioGRID) [PMID 31048545]; XAGE1A (IntAct/BioGRID) [PMID 28514442]; XAGE1B (IntAct/BioGRID) [PMID 28514442]; XCL1 (IntAct/BioGRID) [PMID 28514442, 33961781]; XPO1 (BioGRID) [PMID 26673895]; XRN1 (IntAct) [PMID 27291054]; YAP1 (BioGRID) [PMID 31501420]; YWHAH (IntAct) [PMID 27291054]; YWHAQ (IntAct) [PMID 27291054]; YWHAZ (IntAct) [PMID 27291054]; ZBTB2 (BioGRID) [PMID 33301849]; ZC2HC1A (IntAct) [PMID 27291054]; ZC2HC1B (BioGRID) [PMID 33961781]; ZFYVE21 (BioGRID) [PMID 20890123]; ZNF281 (IntAct) [PMID 27291054]; ZNF695 (IntAct/BioGRID) [PMID 28514442]; ZNG1A (IntAct/BioGRID) [PMID 28514442].
TUBB3 interacts with ZRANB1 (BioGRID) [PMID 35944360]; ZUP1 (BioGRID) [PMID 29563501].
TUBB3 is in a complex with SNCA (CORUM) [PMID 25028513].